PKC-delta messenger RNA (PRKCD mRNA)
Therapeutic Target Database, literature-reported target

Gene: PRKCD
Synonyms: nPKC-delta (mRNA); Tyrosine-protein kinase PRKCD (mRNA); SDK1 (mRNA); Protein kinase C delta type catalytic subunit (mRNA); Protein kinase C delta type (mRNA); Protein Kinase C delta (mRNA); PKC-delta (mRNA)
Class: mRNA target
EC number: EC 2.7.11.13
Function: Negatively regulates B cell proliferation and also has an important function in self-antigen induced B cell tolerance induction. Upon DNA damage, activates the promoter of the death-promoting transcription factor BCLAF1/Btf to trigger BCLAF1-mediated p53/TP53 gene transcription and apoptosis. In response to oxidative stress, interact with and activate CHUK/IKKA in the nucleus, causing the phosphorylation of p53/TP53. In the case of ER stress or DNA damage-induced apoptosis, can form a complex with the tyrosine-protein kinase ABL1 which trigger apoptosis independently of p53/TP53. In cytosol can trigger apoptosis by activating MAPK11 or MAPK14, inhibiting AKT1 and decreasing the level of X-linked inhibitor of apoptosis protein (XIAP), whereas in nucleus induces apoptosis via the activation of MAPK8 or MAPK9. Upon ionizing radiation treatment, is required for the activation of the apoptosis regulators BAX and BAK, which trigger the mitochondrial cell death pathway. Can phosphorylate MCL1 and target it for degradation which is sufficient to trigger for BAX activation and apoptosis. Is required for the control of cell cycle progression both at G1/S and G2/M phases. Mediates phorbol 12-myristate 13-acetate (PMA)-induced inhibition of cell cycle progression at G1/S phase by up-regulating the CDK inhibitor CDKN1A/p21 and inhibiting the cyclin CCNA2 promoter activity. In response to UV irradiation can phosphorylate CDK1, which is important for the G2/M DNA damage checkpoint activation. Can protect glioma cells from the apoptosis induced by TNFSF10/TRAIL, probably by inducing increased phosphorylation and subsequent activation of AKT1. Is highly expressed in a number of cancer cells and promotes cell survival and resistance against chemotherapeutic drugs by inducing cyclin D1 (CCND1) and hyperphosphorylation of RB1, and via several pro-survival pathways, including NF-kappa-B, AKT1 and MAPK1/3 (ERK1/2). Can also act as tumor suppressor upon mitogenic stimulation with PMA or TPA. In N-formyl-methionyl-leucyl-phenylalanine (fMLP)-treated cells, is required for NCF1 (p47-phox) phosphorylation and activation of NADPH oxidase activity, and regulates TNF-elicited superoxide anion production in neutrophils, by direct phosphorylation and activation of NCF1 or indirectly through MAPK1/3 (ERK1/2) signaling pathways. May also play a role in the regulation of NADPH oxidase activity in eosinophil after stimulation with IL5, leukotriene B4 or PMA. In collagen-induced platelet aggregation, acts a negative regulator of filopodia formation and actin polymerization by interacting with and negatively regulating VASP phosphorylation. Downstream of PAR1, PAR4 and CD36/GP4 receptors, regulates differentially platelet dense granule secretion; acts as a positive regulator in PAR-mediated granule secretion, whereas it negatively regulates CD36/GP4-mediated granule release. Phosphorylates MUC1 in the C-terminal and regulates the interaction between MUC1 and beta-catenin. The catalytic subunit phosphorylates 14-3-3 proteins (YWHAB, YWHAZ and YWHAH) in a sphingosine-dependent fashion. Phosphorylates ELAVL1 in response to angiotensin-2 treatment. Calcium-independent, phospholipid- and diacylglycerol (DAG)-dependent serine/threonine-protein kinase that plays contrasting roles in cell death and cell survival by functioning as a pro-apoptotic protein during DNA damage-induced apoptosis, but acting as an anti-apoptotic protein during cytokine receptor-initiated cell death, is involved in tumor suppression as well as survival of several cancers, is required for oxygen radical production by NADPH oxidase and acts as positive or negative regulator in platelet functional responses.

Drugs by highest clinical status
Terminated: BALANOL (inhibitor)
Investigative: ISIS 10310; ISIS 17252; ISIS 10303; ISIS 10311; Diheptan-3-yl 5-(hydroxymethyl)isophthalate (inhibitor); Dihexan-3-yl 5-(hydroxymethyl)isophthalate (inhibitor); 8-Octyl-benzolactam-V9 (inhibitor); Go 6983 (inhibitor); PROSTRATIN (inhibitor); LY-326449 (inhibitor); Bisindolylmaleimide-I (inhibitor)
